Organism: Homo sapiens
Source: Enrichr library GO Biological Process 2026
Set type: genes annotated to a Gene Ontology biological process
Resource: http://www.geneontology.org/

Genes (10):
CAMK1D CLEC7A INS INSR JCHAIN NOXA1 NOXO1 RAC1 RAC2 S100A9

Gene set: Regulation of Respiratory Burst (GO:0060263)
